Set: pcdh19
Species: Homo sapiens
Database: Harmonizome dataset GeneRIF Biological Term Annotations
Description: protocadherin 19. The protein encoded by this gene is a member of the delta-2 protocadherin subclass of the cadherin superfamily. The encoded protein is thought to be a calcium-dependent cell-adhesion protein that is primarily expressed in the brain. Defects in this gene are a cause of epilepsy female-restricted with mental retardation (EFMR). Three transcript variants encoding different isoforms have been found for this gene.[provided by RefSeq, May 2010] (NCBI Entrez Gene Database, 57526)
Set type: biological term
Association: gene-biological term associations from literature-supported statements describing functions of genes
Measurement: association by literature curation

Genes (2):
SCN1A PCDH19
